Organism: Caenorhabditis elegans
Source: Gene Ontology annotations
Aspect: biological process
Evidence codes: IBA biological aspect of ancestor; IC inferred by curator; IDA direct assay; IEA electronic annotation; IGI genetic interaction; IMP mutant phenotype; ISS sequence or structural similarity

Genes annotated directly (82):
- atf-2 (Transcription factor atf-2): involved in, IMP (has input lgg-1; has input bec-1) PMID:21502138
- atf-7 (Transcription factor atf-7): involved in, IMP PMID:20369020
- blmp-1 (B lymphocyte-induced maturation protein 1 homolog): involved in, IMP PMID:24968003; IMP (has input ced-9; occurs in spike) PMID:34541605; IEA
- bnc-1 (Basonuclin zinc finger protein homolog): involved in, IMP (has input unc-129; occurs in motor neuron; has input unc-53; occurs in motor neuron; has input unc-8) PMID:28056346
- bro-1 (Core-binding factor subunit beta homolog bro-1): involved in, IMP (happens during WBls:0000106; occurs in seam cell; occurs in muscle cell; has input rnt-1) PMID:17933794
- ceh-16 (Homeobox protein engrailed-like ceh-16): involved in, IMP PMID:15659483
- ceh-39 (Homeobox protein ceh-39): involved in, IMP (has input xol-1) PMID:17720939
- ces-1 (C2H2-type domain-containing protein): involved in, IMP PMID:12874127; IEA
- cfi-1 (AT-rich interactive domain-containing protein cfi-1): involved in, IMP (has input pkd-2; occurs in neuron) PMID:11959845; IMP (has input glr-4; occurs in motor neuron) PMID:28056346
- clk-1 (NADPH-dependent 3-demethoxyubiquinone 3-hydroxylase, mitochondrial): involved in, IMP (has input dhs-7; has input sod-2; has input skn-1) PMID:25961505
- ctbp-1 (C-terminal-binding protein 1): involved in, IDA PMID:18005989
- daf-16 (Forkhead box protein O): involved in, IMP (has input ubh-4) PMID:23770237; IMP (has input natc-1) PMID:25330323; IGI with daf-2 (has input vit-2) PMID:26963674; IMP (has input vit-2) PMID:26963674
- daf-3 (Smad protein daf-3): involved in, IGI with daf-4 (has input myo-2) PMID:9834189
- daf-5 (Ski protein homolog): involved in, IGI with daf-4 PMID:9834189; IBA
- daf-6 (SSD domain-containing protein): involved in, IMP PMID:19339602
- daf-8 (Smad protein daf-8): involved in, IMP (has input exp-2) PMID:22359515
- dcp-66 (Transcription factor dcp-66): involved in, IEA; IBA
- egl-43 (Zinc finger protein egl-43): involved in, IMP PMID:32203506; IEA
- egl-44 (TEA domain-containing protein;Transcription enhancer factor-like protein egl-44): involved in, IMP (has input zag-1; occurs in FLP) PMID:30291162
- egl-46 (Transcription factor egl-46): involved in, IMP (has input zag-1; occurs in FLP) PMID:30291162; IBA
- egl-5 (Homeobox protein egl-5): involved in, IMP PMID:12679110; IBA
- elt-1 (GATA-type domain-containing protein;Transcription factor elt-1): involved in, IMP (has input eff-1; occurs in seam cell) PMID:21829390; IBA
- fcp-1 (RNA polymerase II subunit A C-terminal domain phosphatase): involved in, IMP (happens during oocyte maturation) PMID:17291483
- fos-1 (Transcription factor fos-1): involved in, IMP (has input kreg-1) PMID:23437011
- ham-3 (SWI/SNF chromatin-remodeling accessory subunit 1): involved in, IMP PMID:32417234
- hbl-1 (C2H2-type domain-containing protein;Hunchback-like protein): involved in, IMP (has input let-7) PMID:19627983; IMP (has input lin-29) PMID:32223899; IEA
- hcf-1 (Host cell factor homolog hcf-1): involved in, IMP (part of response to oxidative stress) PMID:22568582
- hda-1 (Histone deacetylase 1): involved in, IMP PMID:11742996; IMP PMID:11940660; IMP (has input kreg-1; has input lys-3) PMID:23437011
- hda-2 (Putative histone deacetylase 2): involved in, ISS PMID:9531533
- hda-3 (Histone deacetylase): involved in, ISS PMID:9531533
- hda-4 (Histone deacetylase 4): involved in, IMP PMID:17170704
- hlh-10 (Helix-loop-helix protein 10): involved in, IDA PMID:11691930
- hlh-25 (Helix-loop-helix protein 25): involved in, IMP (has input daf-18) PMID:26438299; IBA
- irx-1 (Putative iroquois-class homeodomain protein irx-1): involved in, IMP (has input oig-1; occurs in DD neuron; happens during WBls:0000106; part of neuron remodeling) PMID:26387713
- lag-1 (Suppressor of hairless protein homolog): involved in, IMP PMID:32839181
- ldb-1 (LIM domain-binding protein 1;LIM interaction domain-containing protein): involved in, IMP PMID:32417234; IBA
- let-418 (Protein let-418): involved in, IMP (has input lin-39) PMID:17466968
- lin-1 (ETS domain-containing protein): involved in, IMP (has input lin-39) PMID:17466968
- lin-14 (Protein lin-14): involved in, IMP (has input ins-33) PMID:16314527
- mab-3 (Protein male abnormal 3): involved in, IMP PMID:15935777; IC (has input vit-2) PMID:9927589
- mab-5 (Homeobox protein mab-5): involved in, IMP PMID:12679110
- mab-9 (T-box protein 12): involved in, IMP (has input UniProtKB:Q19038; occurs in motor neuron; has input inx-12; occurs in motor neuron; has input bnc-1) PMID:28056346
- mef-2 (MEF2 transcription factor homolog): involved in, IGI with kin-29 PMID:17170704; IMP (occurs in ADL; part of response to starvation; has input srh-234) PMID:27487365
- met-1 (Histone-lysine N-methyltransferase): involved in, IGI with lin-15A PMID:17634190
- met-2 (Histone-lysine N-methyltransferase met-2): involved in, IGI with lin-15A PMID:17634190
- mml-1 (BHLH domain-containing protein;Protein WBSCR14 homolog): involved in, IGI with glp-1 (has input lars-1) PMID:27001890
- mrg-1 (Mortality factor related protein 1): involved in, IMP PMID:17215300
- nfya-1 (Nuclear transcription factor Y subunit nfya-1): involved in, IMP PMID:23933492
- nfyb-1 (Nuclear transcription factor Y subunit nfyb-1): involved in, IMP PMID:23933492
- nfyc-1 (Nuclear transcription factor Y subunit nfyc-1): involved in, IMP PMID:23933492
- nhr-66 (Nuclear hormone receptor family member nhr-66): involved in, IMP (has input mps-2) PMID:33259792
- nhr-69 (Nuclear hormone receptor family member nhr-69): involved in, IMP (has input exp-2) PMID:22359515
- nhr-80 (Nuclear hormone receptor family member nhr-80): involved in, IMP (has input fat-5; part of lipid metabolic process; has input fat-6; part of lipid metabolic process; has input fat-7) PMID:22511885
- nsy-7 (Transcription factor nsy-7): involved in, IMP PMID:19204119
- odd-1 (Protein odd-skipped-related 1): involved in, IBA; IEA
- pag-3 (Zinc finger protein GFI1 homolog pag-3): involved in, IDA PMID:18005989; IMP PMID:19343207; IEA
- peb-1 (FLYWCH-type zinc finger-containing protein peb-1): involved in, IGI with pha-4 PMID:12095247
- pie-1 (Pharynx and intestine in excess protein 1): involved in, IDA PMID:9925644
- pos-1 (RNA-binding protein pos-1): involved in, IDA PMID:9925644
- prdx-2 (Peroxiredoxin prdx-2): involved in, IMP PMID:19064914
- ref-1 (Regulator of fusion ref-1): involved in, IGI with mab-3 PMID:15935777; IBA
- sdc-1 (C2H2-type domain-containing protein;Zinc finger protein sdc-1): involved in, IMP PMID:1716965
- sdc-2 (Sex determination and dosage compensation protein sdc-2): involved in, IMP PMID:1716965
- sdc-3 (Zinc finger protein sdc-3): involved in, IMP (has input her-1) PMID:8462848
- sel-7 (Putative transcription factor sel-7): involved in, IMP PMID:19500563
- sem-4 (Spalt-like protein sem-4): involved in, IMP (has input egl-5; has input mec-3) PMID:12835398; IEA
- sex-1 (Steroid hormone receptor family member cnr14): involved in, IMP (has input xol-1) PMID:17720939; IMP (has input xol-1) PMID:9823896; IBA
- smo-1 (Small ubiquitin-related modifier): involved in, IMP PMID:15107848
- tlf-1 (TATA box-binding protein-like 1): involved in, IMP PMID:11030350
- uba-1 (E1 ubiquitin-activating enzyme): involved in, IMP (happens during oocyte maturation) PMID:17291483
- ubc-9 (SUMO-conjugating enzyme UBC9): involved in, IMP PMID:15107848
- unc-130 (Forkhead box protein unc-130): involved in, IMP PMID:18599512
- unc-37 (Transcription factor unc-37): involved in, IMP (has input ceh-12; occurs in motor neuron) PMID:17289921; IMP (has input mom-5; occurs in VA neuron; has input mig-1; occurs in VA neuron) PMID:22619391
- unc-4 (Homeobox protein unc-4): involved in, IMP (has input ceh-12; occurs in motor neuron) PMID:17289921; IMP (has input mom-5; occurs in VA neuron; has input mig-1; occurs in VA neuron) PMID:22619391; IMP (has input acr-16; occurs in motor neuron; has input unc-129; occurs in motor neuron; has input mab-9) PMID:28056346
- unc-55 (Nuclear hormone receptor unc-55): involved in, IMP (occurs in VD neuron; has input irx-1) PMID:22031882; IMP (has input irx-1; occurs in VD neuron) PMID:26387713; IMP (has input UniProtKB:Q19038; occurs in motor neuron) PMID:28056346; IBA
- vab-7 (Homeobox protein vab-7): involved in, IMP (has input unc-53; occurs in motor neuron; has input unc-4; occurs in motor neuron) PMID:28056346
- wdr-23 (DDB1- and CUL4-associated factor 11 homolog): involved in, IMP PMID:19273594
- Y39E4B.6 (IK cytokine;Smad nuclear-interacting protein 1): involved in, IEA; IBA
- zag-1 (Zinc finger E-box-binding homeobox protein zag-1): involved in, IMP (has input egl-46; part of neuron fate specification; has input egl-44; part of neuron fate specification) PMID:30291162; ISS PMID:12835394
- ztf-11 (Zinc finger protein ztf-11): involved in, IMP PMID:31386623
- ztf-14 (C2H2-type domain-containing protein): involved in, IBA; IEA
- ztf-2 (Zinc finger protein ztf-2): involved in, IMP (has input fat-5) PMID:16777607

Genes annotated directly: involved in, IBA (40):
athp-1, C16C10.8, daf-12, egl-18, ekl-4, elt-2, elt-3, elt-6, elt-7, end-1, end-3, F10E7.11, flcn-1, hlh-26, hlh-27, lin-22, lin-37, lin-40, mbd-2, med-1, med-2, mes-6, nfx-1, nhr-2, nhr-48,
nhr-7, nhr-8, nhr-85, picd-1, ref-2, sem-2, set-1, sin-3, sir-2.4, sox-2, sox-3, T07F8.4, tra-1, uri-1, zgpa-1

Genes annotated directly: involved in, IEA (9):
ccct-1, dro-1, T26A8.4, Y37E11B.1, zfp-3, znf-236, ztf-23, ztf-27, ztf-3

GO term: negative regulation of transcription by RNA polymerase II
Any process that stops, prevents, or reduces the frequency, rate or extent of transcription mediated by RNA polymerase II.
Identifier: GO:0000122
Synonyms: down regulation of transcription from RNA polymerase II promoter; down-regulation of transcription from RNA polymerase II promoter; downregulation of transcription from RNA polymerase II promoter; inhibition of transcription from RNA polymerase II promoter; negative regulation of transcription from Pol II promoter; negative regulation of transcription from RNA polymerase II promoter
Parent terms: is a regulation of transcription by RNA polymerase II; is a negative regulation of DNA-templated transcription
Regulates: negatively regulates transcription by RNA polymerase II
